Organism: Mus musculus
Source: miEAA, GO Annotations indirect mature

microRNAs (94):
mmu-miR-3074-5p, mmu-miR-335-3p, mmu-miR-467g, mmu-miR-665-3p, mmu-miR-323-3p, mmu-miR-374b-5p, mmu-miR-677-5p, mmu-miR-203-5p, mmu-miR-297a-5p, mmu-miR-1199-5p, mmu-miR-340-5p, mmu-miR-466a-3p, mmu-miR-301b-3p, mmu-miR-1195, mmu-miR-34b-5p, mmu-miR-3076-5p, mmu-miR-125a-5p, mmu-miR-124-3p, mmu-miR-181a-5p, mmu-let-7b-5p, mmu-miR-344e-3p, mmu-miR-466l-5p, mmu-miR-210-3p, mmu-miR-29a-3p, mmu-miR-466i-3p,
mmu-miR-344d-3p, mmu-miR-466f-3p, mmu-miR-200a-3p, mmu-miR-15a-5p, mmu-miR-466h-5p, mmu-miR-9-5p, mmu-miR-3095-5p, mmu-miR-466m-5p, mmu-miR-877-5p, mmu-miR-3089-5p, mmu-miR-467e-5p, mmu-miR-466n-5p, mmu-miR-7b-5p, mmu-miR-758-3p, mmu-miR-466f-5p, mmu-miR-467f, mmu-miR-103-3p, mmu-miR-466d-5p, mmu-miR-466d-3p, mmu-miR-669m-5p, mmu-miR-425-5p, mmu-miR-29b-3p, mmu-miR-434-3p, mmu-miR-155-5p, mmu-miR-208a-5p,
mmu-miR-3065-5p, mmu-miR-410-3p, mmu-miR-804, mmu-miR-21a-5p, mmu-miR-24-3p, mmu-miR-511-3p, mmu-miR-362-3p, mmu-miR-223-3p, mmu-miR-185-5p, mmu-miR-669f-3p, mmu-miR-875-3p, mmu-miR-680, mmu-miR-466n-3p, mmu-miR-466l-3p, mmu-miR-381-3p, mmu-miR-539-3p, mmu-miR-467h, mmu-miR-466j, mmu-miR-137-3p, mmu-miR-17-5p, mmu-miR-466o-3p, mmu-miR-329-3p, mmu-miR-873a-5p, mmu-miR-297b-3p, mmu-miR-466k,
mmu-miR-466m-3p, mmu-miR-301a-3p, mmu-miR-3082-5p, mmu-miR-669b-5p, mmu-miR-466f, mmu-miR-691, mmu-miR-5132-5p, mmu-miR-466e-3p, mmu-miR-374c-5p, mmu-miR-146a-5p, mmu-miR-466i-5p, mmu-miR-324-3p, mmu-miR-369-3p, mmu-miR-149-5p, mmu-miR-128-3p, mmu-miR-690, mmu-miR-669m-3p, mmu-miR-493-3p, mmu-miR-541-5p

microRNA set: negative regulation of osteoclast differentiation (GO:0045671)
